# protein import (GO:0017038)

Organism: Caenorhabditis elegans
Source: WormEnrichr library GO Biological Process AutoRIF
Set type: genes linked to the term through PubMed papers that mention both

Genes (74):
lis-1, hrde-1, daf-28, tmd-2, chn-1, myo-3, mod-5, daf-16, tin-9.1, daf-12, him-10, hsp-6, lig-4, atfs-1, sid-5, hsf-1, ser-7, clk-1, chup-1, hsp-70, atp-2, tiar-2, baf-1, D1053.2, unc-2,
air-2, ooc-5, sid-2, slcr-46.3, atf-4, ubc-22, acs-22, dyf-11, prx-5, ser-5, sid-3, daf-2, clec-134, exos-4.1, tax-6, mev-1, daf-22, unc-8, mel-28, ddp-1, ubc-20, maoc-1, glr-1, F46C5.9, fbf-1,
sid-1, stip-1, prx-10, zyg-12, ima-3, tomm-7, ubc-18, lem-2, mvk-1, ins-22, sun-1, hsp-60, emr-1, unc-55, mdf-1, prx-1, tin-10, dyf-19, cdc-42, dhs-28, lmn-1, hsp-1, mab-3, npp-15
